Organism: Homo sapiens
Source: Human Phenotype Ontology gene annotations

Genes in whose patients this phenotype was looked for and not seen (2):
- SEMA7A (semaphorin 7A (JohnMiltonHagen blood group)): cholestasis, progressive familial intrahepatic, 11 (OMIM:619874, 0/1)
- IL27RA (interleukin 27 receptor subunit alpha): Immunodeficiency 134 (Epstein-Barr virus-specific) (OMIM:621405, 0/1)

Further genes annotated to more specific terms (149):
ABCB11 ABCB4 ABCC2 ABCD3 ADK AKR1D1 ALDOA ALDOB ALG8 AMACR ANK1 ATP7B ATP8B1 BAAT CASK CDAN1 CHASERR CHD8 CPOX CPT2 CYP7B1 DCDC2 DGUOK DUOX2 DUOXA2
EIF2AK3 EPB41 EPB42 FARSB FBP1 FH FOCAD FOXE1 G6PD GATA1 GBA1 GLI2 GLRX5 GPI GPX1 GSR GYPC HBB HK1 HMBS HMOX1 HSD3B7 IARS1 IFT56 IGF1
IL12A IL12RB1 INSR IRF5 IYD KCNN4 KIF12 KIF23 KLF1 KMT2D LBR LIPT1 LRP5 LYN MED12 MMEL1 MPV17 MTTP MYO5B NAA10 NEK8 NKX2-1 NKX2-5 NPHP3 NR1H4
NT5C3A ODC1 OSTM1 OTC OTX2 PAFAH1B1 PAX8 PEX1 PEX14 PEX19 PEX2 PFKM PGK1 PIEZO1 PIGA PKHD1 PKLR PNPLA6 POLG2 POMC POU2AF1 PRF1 PRKCSH PSKH1 RACGAP1
RFX6 RHAG RHCE RHD RNU4ATAC RNU6ATAC ROBO1 SC5D SEC63 SERAC1 SERPINA1 SLC17A5 SLC19A1 SLC25A13 SLC26A4 SLC2A1 SLC2A2 SLC30A10 SLC35A2 SLC4A1 SLC51A SLC5A5 SLCO1B1 SLCO1B3 SPIB
SPTA1 SPTB SPTBN1 TCEAL1 TFAM TG TMEM63B TMEM67 TNFSF15 TNPO3 TPO TRMU TSHB TSHR UBE2A UBR1 UGT1A1 UROS VIPAS39 VPS33B VPS50 WDR35 WDR83OS ZNF699

Phenotype: Abnormal circulating bilirubin concentration
Identifier: HP:0033479
Parent terms: is a Abnormal circulating dicarboxylic acid concentration
Child terms with annotated genes: Hyperbilirubinemia (148); Hypobilirubinemia (1)
